neural plate axis specification (GO:0021997)
Mus musculus, miEAA, GO Annotations indirect mature

microRNAs (7):
mmu-miR-181a-5p, mmu-miR-190a-5p, mmu-miR-374c-5p, mmu-miR-425-5p, mmu-miR-758-3p, mmu-miR-875-5p, mmu-miR-9-5p
